GO term: deoxyribonucleoside monophosphate catabolic process
Species: Sus scrofa
Database: Gene Ontology annotations
Description: The chemical reactions and pathways resulting in the breakdown of a deoxyribonucleoside monophosphate, a compound consisting of a nucleobase linked to a deoxyribose sugar esterified with phosphate on the sugar.
Identifier: GO:0009159
Synonyms: deoxyribonucleoside monophosphate breakdown; deoxyribonucleoside monophosphate catabolism; deoxyribonucleoside monophosphate degradation
Parent terms: is a nucleoside monophosphate catabolic process
Child terms with annotated genes: purine deoxyribonucleoside monophosphate catabolic process (7); pyrimidine deoxyribonucleoside monophosphate catabolic process (6)
Aspect: biological process
Evidence codes: IBA biological aspect of ancestor; IEA electronic annotation

Genes annotated directly (2):
- DNPH1 (2'-deoxynucleoside 5'-phosphate N-hydrolase 1): involved in, IEA; IBA
- HDDC2 (HD domain containing 2): involved in, IEA

Further genes annotated to more specific terms (11):
- CDA (cytidine deaminase)
- GDA (guanine deaminase)
- XDH (xanthine dehydrogenase)
- UPP2 (uridine phosphorylase 2)
- DPYS (dihydropyrimidinase)
- URAD (ureidoimidazoline (2-oxo-4-hydroxy-4-carboxy-5-) decarboxylase)
- ADA (adenosine deaminase)
- DPYD (dihydropyrimidine dehydrogenase)
- NT5C1A (5'-nucleotidase, cytosolic IA)
- NT5C (5', 3'-nucleotidase, cytosolic)
- NT5M (5',3'-nucleotidase, mitochondrial)
